Organism: Homo sapiens
Source: Enrichr library Elsevier Pathway Collection
Set type: genes taking part in a curated pathway
Resource: http://www.transgene.ru/disease-pathways/

Genes (65):
- ULBP1 (UL16 binding protein 1)
- PRF1 (perforin 1)
- PLCG1 (phospholipase C gamma 1)
- STAT1 (signal transducer and activator of transcription 1)
- HCST (hematopoietic cell signal transducer)
- MAP2K1 (mitogen-activated protein kinase kinase 1)
- IFNGR1 (interferon gamma receptor 1)
- ICAM2 (intercellular adhesion molecule 2)
- FASLG (Fas ligand)
- IRF1 (interferon regulatory factor 1)
- INPP5D (inositol polyphosphate-5-phosphatase D)
- JAK3 (Janus kinase 3)
- MAPK1 (mitogen-activated protein kinase 1)
- PRKCQ (protein kinase C theta)
- FYN (FYN proto-oncogene, Src family tyrosine kinase)
- CD244 (CD244 molecule)
- CD58 (CD58 molecule)
- LCP2 (lymphocyte cytosolic protein 2)
- CD2 (CD2 molecule)
- IL2RA (interleukin 2 receptor subunit alpha)
- JAK2 (Janus kinase 2)
- MAPK3 (mitogen-activated protein kinase 3)
- IL2RB (interleukin 2 receptor subunit beta)
- TNFSF10 (TNF superfamily member 10)
- PAK1 (p21 (RAC1) activated kinase 1)
- ICAM1 (intercellular adhesion molecule 1)
- MICA (MHC class I polypeptide-related sequence A)
- VAV1 (vav guanine nucleotide exchange factor 1)
- NFATC2 (nuclear factor of activated T cells 2)
- IFNGR2 (interferon gamma receptor 2)
- KLRK1 (killer cell lectin like receptor K1)
- GZMB (granzyme B)
- RAF1 (Raf-1 proto-oncogene, serine/threonine kinase)
- GRB2 (growth factor receptor bound protein 2)
- LAT (linker for activation of T cells)
- BAIAP2 (BAR/IMD domain containing adaptor protein 2)
- MICB (MHC class I polypeptide-related sequence B)
- ZAP70 (zeta chain of T cell receptor associated protein kinase 70)
- ITGB2 (integrin subunit beta 2)
- ITPR1 (inositol 1,4,5-trisphosphate receptor type 1)
- ITGAL (integrin subunit alpha L)
- SOS1 (SOS Ras/Rac guanine nucleotide exchange factor 1)
- JAK1 (Janus kinase 1)
- STAT5A (signal transducer and activator of transcription 5A)
- RAC1 (Rac family small GTPase 1)
- CDC42 (cell division cycle 42)
- SYK (spleen associated tyrosine kinase)
- IFNG (interferon gamma)
- JUN (Jun proto-oncogene, AP-1 transcription factor subunit)
- IL2RG (interleukin 2 receptor subunit gamma)
- NCR3 (natural cytotoxicity triggering receptor 3)
- WASF2 (WASP family member 2)
- GZMA (granzyme A)
- FCGR3A (Fc gamma receptor IIIa)
- MAP2K2 (mitogen-activated protein kinase kinase 2)
- VCL (vinculin)
- FCER1G (Fc epsilon receptor Ig)
- ULBP2 (UL16 binding protein 2)
- TLN1 (talin 1)
- CD247 (CD247 molecule)
- CBL (Cbl proto-oncogene)
- FOS (Fos proto-oncogene, AP-1 transcription factor subunit)
- IL2 (interleukin 2)
- ULBP3 (UL16 binding protein 3)
- CD48 (CD48 molecule)

Gene set: Natural Killer Cell Activation
